Fli1 (Fli1 proto-oncogene, ETS transcription factor)
Mus musculus, DoRothEA

Confidence scale: A (highest, curated) to E (lowest, predicted from motifs or co-expression)

Confidence A, negative mode of regulation (1):
- Igfbp3 (insulin-like growth factor binding protein 3)

Confidence A, positive mode of regulation (12):
- Hmox1 (heme oxygenase 1)
- Mpl (Mpl proto-oncogene, thrombopoietin receptor)
- Eya3 (EYA transcriptional coactivator and phosphatase 3)
- Tgfbr2 (transforming growth factor, beta receptor II)
- Gp6 (glycoprotein 6 platelet)
- Fos (Fos proto-oncogene, AP-1 transcription factor subunit)
- Itga2b (integrin alpha 2b)
- Erg (ETS transcription factor)
- Gp9 (glycoprotein 9 platelet)
- Tert (telomerase reverse transcriptase)
- Gata1 (GATA binding protein 1)
- Id2 (inhibitor of DNA binding 2)
